Organism: Caenorhabditis elegans
Source: Alliance of Genome Resources curated wild-type expression

Genes expressed here (5):
- pdf-1 (Pigment dispersing factor homolog pdf-1): (Nematoda Life Stage, in situ reporter) PMID:23143519
- mab-5 (Homeobox protein mab-5): (Nematoda Life Stage, immunohistochemistry) PMID:8103754
- cho-1 (High-affinity choline transporter 1): (Nematoda Life Stage, in situ reporter) PMID:26705699
- ntc-1 (Nematocin): (Nematoda Life Stage, in situ reporter) PMID:23112335
- unc-17 (Vesicular acetylcholine transporter unc-17): (Nematoda Life Stage, in situ reporter) PMID:26705699

Structure: PDC
Neuron class of one male-specific interneuron, cell body in preanal ganglion.
Identifier: WBbt:0004384
Parent terms: is a interneuron; is a preanal ganglion neuron; is a male-specific anatomical entity
